Transcription factor: ZNF792 (zinc finger protein 792)
Species: Homo sapiens
Database: ChEA3 tissue library, prostate
Content: genes co-expressed with the factor in samples of this tissue

Co-expressed genes (300):
SPIN4, EPB41L4B, GUCY1A1, DLG3, ISX, ERLIN2, ZNF30, GLO1, HACD2, TRIQK, POLR2M, ZNF543, SLC39A9, FOXB2, EPB41L5, GPRIN2, FPR3, RP11-598P20.3, ZNF304, ZFY, MYT1, TMTC4, CLCN3, GDPD1, TMEM45B,
DLG2, RBMY2AP, SPECC1L, PIGN, USP18, DEFB132, MTMR4, KISS1R, RAB3D, ZNF614, STRBP, UBE2E1, ASB7, ZNF229, MAP9, UBFD1, DDX6, DAPL1, ST13, NOX1, KCTD20, TPPP3, ZSWIM3, ZBTB6, UBE2G1,
NARS2, MAGEB17, RTL6, MIMS2, USP9YP19, GABPA, ZNF772, GASK1B, ZNF132, OFD1P9Y, OFD1P10Y, TMEM135, IQANK1, ZNF805, BAG4, AC007322.7, P2RY1, ZNF252P, PEX12, ECPAS, ARHGAP6, JADE3, WWP1, MGAT5, C9orf43,
RHOT1, FAM174B, ZNF24, RAB19, RP11-255H23.2, ZBED4, RCBTB1, ACOX1, EAF1, F5, XKRYP4, XKRYP5, SAYSD1, CPNE3, CYP4F23P, AGPAT3, CRYBA4, ZNF322, LRRC37A16P, APH1B, RP11-27I1.4, USP30, MLEC, ALKBH5, RP11-131M6.1,
USP9YP13, KAT14, BBS4, ATXN7L3B, RFPL2, RP1-127L4.10, CTD-2331H12.8, PRYP3, ZNF607, RPS10, CAB39L, ZBTB33, TAF9B, XKRX, CDK19, ZNF658B, ZKSCAN2, SPIN3, RGS9BP, AC009947.2, ZNF883, CUL5, ATP7A, AMER1, ZBTB26,
JPT2, ATP11B, ADGRF5, FBXW11, BCL2L13, ZNF420, BLTP2, RP11-288G3.4, PMS2, SPG21, ZIK1, ZNF443, CERS6, RP11-96J19.4, ZNF260, DCTN4, LRBA, GID8, ZNF749, POMK, ZNF747, TP53RK, TSPY12P, KBTBD7, AC009947.5,
NETO1, PHKA1, ZXDA, CANT1, NUP58, RRN3, NR0B1, ZNF484, RBM12B, TRGJP2, AIDA, UGT2B11, ZNF416, LTN1, SNRPN, CTD-3138B18.4, ALG10, SHROOM3, ZNF613, FAM81A, XPO6, XKRYP6, ZNF256, CUL4B, TRIM14,
SMCR8, FECH, APPBP2, USP9YP11, RRM2B, PCTP, CADPS2, TANC1, ZNF569, PCSK6, ANKRD18EP, PRUNE2, RBBP9, CDK5R1, MMP20, ELOCP11, ELOCP16, ARFGEF3, ZNF615, LAMC1, FAM120AOS, TMX2, RPL6, SLC25A30, RBMY2CP,
RBMY2DP, FOCAD, INTS2, EPPK1, LOC401913, SNX16, CDY14P, CDY23P, UGT2B28, MYO6, ZNF770, MFAP3, RP1-152L7.5, TBX1, OFD1P12Y, ZNF582, PRY2, ZNF174, NPY2R, PRAC2, MIER3, CCDC117, IFT70A, HPN, ZNF823,
NT5DC1, NKX2-2, PPP6C, ZNF845, LYPLA1, RAB39B, TMEM144, NUDT16L2P, TMEM141, AP1B1P1, GUSBP9, TNFRSF11A, ETV4, HEATR6, RBMY2WP, INCA1, FBXO28, WASF3, USP43, ZSCAN12, PCDHGB1, EIF2S3, KLHL11, LMBRD2, SYTL5,
BROX, HDHD2, NIPSNAP1, ZNF627, TRBV21OR9-2, MMUT, TTC12, RTN3, OR7E89P, RP11-191L9.5, SMCO4, AK3, CACFD1, MAP7, RBMY2HP, AK4, POFUT1, TTLL12, MAOA, PDK3, EGF, DIPK1B, RP11-677M14.5, EARS2, TMEM164,
GUCD1, ERI2, RPS10P5, KRT8P41, DENND1A, GABRB3, DGKK, CH507-9B2.3, RP1-261G23.4, CHST2, H1-2, TRIM37, DDHD2, RP6-24A23.6, ZNF175, RP11-427G18.1, CSNK2A1, ENOX1, PATZ1, STK35, PACSIN2, ZNF816, CLTC, GCNT1, RAB20
